Organism: Mus musculus
Source: MSigDB 2026.2.Mm, GO biological process

Members (211):
Abca3, Abhd17a, Adck1, Afg3l1, Afg3l2, Ankfy1, Ankrd27, Anxa1, Anxa2, Arl8b, Atl1, Atl2, Atl3, Atp13a2, AU040320, Bak1, Bax, Bcl2a1a, Bcl2a1d, Bet1, Bloc1s6, Bnip1, Bnip3, C2cd5, C9orf72,
Cacna1b, Cav2, Chchd3, Chmp1a, Chmp1b, Chmp1b2, Chmp2a, Chmp2b, Chmp3, Chmp4b, Chmp4c, Chmp5, Chmp6, Chmp7, Cidea, Cideb, Cidec, Cln3, Clstn3, Cltrn, Coro1a, Cplane2, Cplx1, Cplx2, Cplx3,
Cplx4, Cyp26c1, Diaph3, Dnm1l, Doc2a, Doc2b, Doc2g, Dram1, Dysf, E130311K13Rik, Eea1, Epg5, Erc1, Erc2, Fam210a, Fundc1, Gdap1, Gnai3, Gosr1, Gosr2, Grik5, Hid1, Huwe1, Kif5b, Ldah,
Lmx1b, Lrrk2, Mcl1, Mfn1, Mfn2, Mief1, Miga1, Miga2, Msto1, Mtch2, Mtfp1, Mul1, Myh10, Myh9, Nkd2, Nme3, Oma1, Opa1, Parl, Pcdhga3, Pikfyve, Pip4k2a, Pip4k2b, Pip4k2c, Pla2g4a,
Pla2g5, Pld6, Plekhm1, Plekhm2, Pnpla2, Prkn, Prrt2, Rab14, Rab20, Rab2a, Rab34, Rab39, Rab3a, Rab4b, Rab7, Rab7b, Rab8a, Rcc1l, Rimbp2, Rims1, Rims2, Rph3a, Rph3al, Rubcnl, Rufy1,
Rufy4, Samd9l, Sec22b, Septin8, Sirt3, Slamf1, Snap23, Snap25, Snap29, Snap47, Snapin, Snca, Snph, Sox30, Spg11, Sphk1, Stoml2, Stx11, Stx12, Stx16, Stx17, Stx19, Stx1a, Stx1b, Stx2,
Stx3, Stx4a, Stx5a, Stx6, Stx7, Stx8, Stxbp1, Stxbp2, Stxbp6, Syde1, Syt1, Syt11, Syt13, Syt2, Syt3, Syt4, Syt5, Syt7, Syt8, Syt9, Tbc1d4, Tfrc, Tgfbrap1, Thg1l, Tlk1,
Tmem175, Tom1, Tprg1l, Trabd, Trarg1, Trim9, Unc13a, Uso1, Usp30, Uvrag, Vamp1, Vamp2, Vamp3, Vamp4, Vamp8, Vamp9, Vat1, Vav3, Vcpip1, Vps11, Vps16, Vps18, Vps33a, Vps39, Vps41,
Vps4a, Vps8, Vti1a, Vti1b, Yipf4, Yipf5, Yipf7, Ykt6, Yme1l1, Znrf1, Znrf2

Gene list: GOBP_ORGANELLE_FUSION
organelle fusion
Exact source: GO:0048284
